Phenotype: normal alpha,alpha-trehalase activity
Species: Schizosaccharomyces pombe
Database: PomBase single-locus phenotype annotations
Description: A molecular function phenotype in which the observed rate of alpha,alpha-trehalase activity is normal (i.e. indistinguishable from wild type).
Identifier: FYPO:0001480
Synonyms: normal neutral trehalase activity
Parent terms: is a normal catalytic activity
Child terms with annotated genes: normal alpha,alpha-trehalase activity increase during cellular response to oxidative stress (1); normal alpha,alpha-trehalase activity increase during cellular response to salt stress (5); normal alpha,alpha-trehalase activity increase during cellular response to heat stress (5); normal alpha,alpha-trehalase activity during cellular response to nutrient (1)

Genes whose perturbation gives this phenotype (2):
- ntp1 (alpha,alpha-trehalase Ntp1): ntp1-I104A (amino_acid_mutation, Not assayed or wild type, Enzyme assay data) PMID:15965643; ntp1-S41A (amino_acid_mutation, Not assayed or wild type, Enzyme assay data) PMID:15965643
- pka1 (cAMP-dependent protein kinase catalytic subunit Pka1): pka1delta (deletion, Enzyme assay data) PMID:9302019

Further genes annotated to more specific terms (6):
atf1, pap1, sck1, sty1, tps1, wis1
